# negative regulation of actin filament bundle assembly

Organism: Sus scrofa
Source: Gene Ontology annotations
Aspect: biological process
Evidence codes: IEA electronic annotation

Any process that stops, prevents, or reduces the frequency, rate or extent of the assembly of actin filament bundles.

Genes annotated directly (1):
- RAB40B (RAB40B, member RAS oncogene family): involved in, IEA

Further genes annotated to more specific terms (14):
- DLC1 (DLC1 Rho GTPase activating protein)
- PIK3R1 (phosphoinositide-3-kinase regulatory subunit 1)
- ARAP1 (ArfGAP with RhoGAP domain, ankyrin repeat and PH domain 1)
- WAS (WASP actin nucleation promoting factor)
- F11R (F11 receptor)
- PHLDB2 (pleckstrin homology like domain family B member 2)
- RHPN2 (rhophilin Rho GTPase binding protein 2)
- ARHGEF18 (Rho/Rac guanine nucleotide exchange factor 18)
- PAK2 (p21 (RAC1) activated kinase 2)
- RHPN1 (rhophilin Rho GTPase binding protein 1)
- WASF2 (WASP family member 2)
- ARHGAP28 (Rho GTPase activating protein 28)
- CGNL1 (cingulin like 1)
- TACSTD2 (tumor associated calcium signal transducer 2)

Identifier: GO:0032232
Synonyms: down regulation of actin filament bundle formation; down-regulation of actin filament bundle formation; downregulation of actin filament bundle formation
Parent terms: is a regulation of actin filament bundle assembly; is a negative regulation of cytoskeleton organization; is a negative regulation of supramolecular fiber organization
Regulates: negatively regulates actin filament bundle assembly
Child terms with annotated genes: negative regulation of stress fiber assembly (14)
